# PMC5314349-srep42899-s1.xls-10 Up miRNAs 178 gene-Toll Like Receptor 32

Organism: Homo sapiens
Source: Enrichr library Rummagene signatures
Set type: gene sets mined from supplementary tables of open-access papers
Resource: https://rummagene.com/

Labelled up (32):
CHUK, IKBKB, IL12A, IL1A, IL1B, IL1RN, IL36B, IL36RN, IRAK2, IRAK4, JUN, MAP2K3, MAP2K4, MAP3K1, MAP3K14, MAP4K4, MAPK1, MAPK11, MAPK13, MAPK14, NFKBIA, PPARA, TAB2, TICAM2, TIRAP,
TLR1, TLR4, TLR7, TNF, TNFAIP3, TRAF6, UBC

Study: PMC5314349
